GO term: extrinsic component of mitochondrial inner membrane
Species: Canis lupus familiaris
Database: Gene Ontology annotations
Description: The component of mitochondrial inner membrane consisting of gene products and protein complexes that are loosely bound to one of its surfaces, but not integrated into the hydrophobic region.
Identifier: GO:0031314
Parent terms: is a extrinsic component of organelle membrane; part of mitochondrial inner membrane
Aspect: cellular component
Evidence codes: IEA electronic annotation

Genes annotated directly (3):
- COQ6 (coenzyme Q6, monooxygenase): is active in, IEA | located in, IEA
- COQ2 (coenzyme Q2, polyprenyltransferase): is active in, IEA
- COQ8A (coenzyme Q8A): is active in, IEA

Genes annotated directly: located in, IEA (4):
- COQ3 (coenzyme Q3, methyltransferase)
- COQ4 (coenzyme Q4)
- COQ5 (coenzyme Q5, methyltransferase)
- COQ7 (coenzyme Q7, hydroxylase)
